# protein-cysteine S-palmitoyltransferase activity (GO:0019706)

Organism: Caenorhabditis elegans
Source: WormEnrichr library Coexpression Predicted GO Molecular Function 2018
Set type: genes predicted for the term from their co-expression with genes already linked to it

Genes (162):
scrm-6 mib-1 wht-6 ZK507.1 cdc-25.4 rnh-1.1 R13H9.6 F53A2.11 acl-13 Y52D5A.2 zipt-11 F26A1.3 glna-3 F41G3.5 C49C8.1 C27D6.11 gskl-2 D2045.5 ttbk-8.1 C55C3.8 ZK622.1 H05L14.1 paf-1 F33D11.7 F21F3.2
wht-4 Y43C5B.2 T25B9.5 best-6 C14A4.13 C52E4.7 C56G2.5 ttbk-8.2 klp-17 T11F8.4 spe-4 wht-5 clp-6 C14C10.1 R10D12.10 kin-5 C50H2.7 tag-314 B0524.2 cpb-2 F38E1.3 C55B7.10 K09B11.5 C08F8.6 scrm-7
T05F1.8 twk-37 air-1 C55C3.4 best-12 K06H7.8 best-11 W03G9.5 marc-2 ZK945.8 frk-1 nte-2 C56A3.8 kin-21 fog-3 W02B12.12 F25F2.1 acdh-8 C18H7.4 F59A3.8 F57B9.8 K07A3.3 D2024.1 ant-1.3 ttbk-2.1
spe-44 F26E4.5 cbs-2 W03A5.1 spe-41 Y69F12A.1 B0218.5 R11E3.1 uggt-2 C50F4.10 Y73B6A.1 scrm-5 F22B3.8 ZK970.8 cpna-3 T25B9.4 Y44A6D.5 ZK666.8 clp-3 ttbk-2.2 Y116A8C.24 htas-1 best-26 C10G11.8 C25A8.5
W01B6.5 ZK507.3 C27D8.1 C26E6.1 T15B12.2 spe-6 kmo-2 F23C8.8 pck-3 M7.7 F59A6.4 M05D6.1 abt-1 C05C12.1 C35E7.10 C33F10.12 cic-1 spe-55 F36H12.9 tag-344 Y69E1A.3 C34B2.3 K09E4.1 ZK354.2 T05C12.1
W06F12.3 Y106G6E.1 spe-8 C06A8.6 C28A5.6 cysl-4 K11C4.1 ant-1.4 C03C10.2 elo-8 ubc-24 ZK354.6 kin-24 Y38H8A.4 fer-1 kin-26 swt-4 wht-8 catp-4 F35C11.3 nkb-2 T21G5.1 ZC581.7 F37A4.5 marc-1
ZC581.2 abt-5 B0207.7 T06C10.3 T05A7.6 C09D4.3 C09B9.85 tag-191 F53C3.1 ntp-1 T19D12.5 best-25
